Set: RHO GTPases Activate IQGAPs R-HSA-5626467
Species: Homo sapiens
Database: Enrichr library Reactome 2022
Set type: genes taking part in a curated pathway
Resource: https://reactome.org/download-data

Genes (11):
- CALM1 (calmodulin 1)
- CDC42 (cell division cycle 42)
- CLIP1 (CAP-Gly domain containing linker protein 1)
- CTNNA1 (catenin alpha 1)
- CTNNB1 (catenin beta 1)
- FZR1 (fizzy and cell division cycle 20 related 1)
- IQGAP1 (IQ motif containing GTPase activating protein 1)
- IQGAP2 (IQ motif containing GTPase activating protein 2)
- IQGAP3 (IQ motif containing GTPase activating protein 3)
- MEN1 (menin 1)
- RNASE1 (ribonuclease A family member 1, pancreatic)
